Gene list: DIASTOLIC BP RESPONSE TO HYDROCHLOROTHIAZIDE IN HYPERTENSION
Species: Homo sapiens
Database: Enrichr library GWAS Catalog 2025
Set type: genes mapped to variants associated with a trait
Resource: https://www.ebi.ac.uk/gwas

Genes (9):
- COL21A1 (collagen type XXI alpha 1 chain)
- ENPP7 (ectonucleotide pyrophosphatase/phosphodiesterase 7)
- FOXA1 (forkhead box A1)
- MTAP (methylthioadenosine phosphorylase)
- PKD1L1 (polycystin 1 like 1, transient receptor potential channel interacting)
- PLCXD3 (phosphatidylinositol specific phospholipase C X domain containing 3)
- SGCZ (sarcoglycan zeta)
- TTC6 (tetratricopeptide repeat domain 6)
- ZDHHC2 (zDHHC palmitoyltransferase 2)
